GO term: endonucleolytic cleavage of tricistronic rRNA transcript (SSU-rRNA, 5.8S rRNA, LSU-rRNA)
Species: Homo sapiens
Database: Gene Ontology annotations
Description: Endonucleolytic cleavage of a pre-rRNA molecule originally produced as a tricistronic rRNA transcript that contains the Small SubUnit (SSU) rRNA, the 5.8S rRNA, and the Large SubUnit (LSU) rRNA, in that order, from 5' to 3' along the primary transcript. Primary ribosomal RNA transcripts with three genes, in this order, are produced in the nuclei of many eukaryotic species, including S. cerevisiae.
Identifier: GO:0000479
Parent terms: is a rRNA processing
Child terms with annotated genes: endonucleolytic cleavage in ITS1 to separate SSU-rRNA from 5.8S rRNA and LSU-rRNA from tricistronic rRNA transcript (SSU-rRNA, 5.8S rRNA, LSU-rRNA) (12); cleavage in ITS2 between 5.8S rRNA and LSU-rRNA of tricistronic rRNA transcript (SSU-rRNA, 5.8S rRNA, LSU-rRNA) (9); endonucleolytic cleavage to generate mature 3'-end of SSU-rRNA from (SSU-rRNA, 5.8S rRNA, LSU-rRNA) (1); endonucleolytic cleavage to generate mature 5'-end of SSU-rRNA from (SSU-rRNA, 5.8S rRNA, LSU-rRNA) (7); endonucleolytic cleavage in 5'-ETS of tricistronic rRNA transcript (SSU-rRNA, 5.8S rRNA, LSU-rRNA) (9)
Aspect: biological process
Evidence codes: IBA biological aspect of ancestor; IMP mutant phenotype

Genes annotated directly (3):
- TSR1 (TSR1 ribosome maturation factor): involved in, IBA
- SDE2 (spliceosome associated SDE2): involved in, IMP PMID:34365507
- BMS1 (BMS1 ribosome biogenesis factor): involved in, IBA

Further genes annotated to more specific terms (26):
ABT1 BOP1 FCF1 KRI1 LAS1L MDN1 NOC4L NOL9 NOP14 NOP9 PDCD11 PELP1 POP1 RCL1 RPL37 RPP40 RPS21 RRP9 RRS1 SENP3 TBL3 TEX10 UTP18 UTP20 UTP23
WDR18
